# pH-gated sodium channel activity

Organism: Gallus gallus
Source: Gene Ontology annotations
Aspect: molecular function
Evidence codes: IBA biological aspect of ancestor; IEA electronic annotation

A gated channel activity that enables the transmembrane transfer of a sodium ion by a channel that opens in response to a change in pH.

Genes annotated directly (2):
- ASIC1L (acid-sensing ion channel 1 like): enables, IBA
- ASIC2 (acid sensing ion channel subunit 2): enables, IBA; IEA

Identifier: GO:0160125
Parent terms: is a ligand-gated sodium channel activity; is a pH-gated monoatomic ion channel activity
